Organism: Homo sapiens
Source: GTRD 20.06
Method: at least one ChIP-seq meta-cluster of the factor in the promoter, -1000 to +100 bp from the transcription start site

Bound genes (1206):
PPFIA2-AS2, AL118558.3, YJU2B, PUF60, RNF40, ZC3HAV1, PHF14, AVPI1, TGDS, NDRG1, PECR, KIF11, B3GAT3, SPAG16, CEP170B, SOD2, TCF19, PON3, FBXO2, SLC25A46, LOC107984643, SNORD22, CNOT8, RGMB, AXIN1,
APP, POLH, TRAPPC6A, MET, TRAPPC13, B9D2, PAWRP1, IQCH-AS1, TOX2, TMED7-TICAM2, TUBA1B, DTX4, MPV17, HINFP, DDOST, TIMM8B, IDH1-AS1, PMAIP1, MTX1, MVB12A, SPICE1, RNU6-327P, MIR4276, MYPOP, SYMPK,
MIR4512, ZC3H14, ATF2, TTC14, E4F1, MRPS7, DTWD1, ENSAP1, RBM34, MTG1, SH3PXD2A-AS1, AC004895.1, ENSG00000280161, SF3B6, DPYD, EAF2, ENSG00000230621, FAF2, PPP2R5B, FBXO41, ROMO1, AC068205.2, MCMBP, NARF-AS2, DCDC1,
ENSG00000256843, TIMM50, MIR3621, METTL6, DDX5, MDM2, CDC42SE1, ENSG00000224311, PCSK5, DNAAF19, H2AX, STXBP4, HAP1, SEMA6A, ZNF292, ERCC6, SLC12A7, HSD17B4, RAD18, CD44, UBE3C, FAM220A, AC004771.3, ENSG00000258957, GDAP1,
C2CD5, LINC02901, NRXN3, EVI5, NHLRC3, ATP1A3, POLR1HASP, CLSTN1, UNC50, ENSG00000259164, RTF2, GAK, CANX, DCAF6, HMGB1, PCDH1, TTC12, HPSE, PARK7, ENSG00000227540, STARD7, COPB2, ZBTB4, ENSG00000260657, ATG16L2,
RGL2, CRIPT, UCKL1, MIR4635, MIR3125, ENSG00000224505, HAL, DDX18, TMEM11-DT, ARL6IP1, ENSG00000274321, EIF2B1, TUBG1, ENSG00000267321, LARS1, AC010319.3, SNX10, SUPT16H, ZNF627, ZNF843, AC012313.7, RPS7P6, DRG1, ING5, RAD1,
HEXIM1, ENSG00000214439, METTL16, TEFM, BAG6, UIMC1, RNU6-103P, RSBN1L, OASL, EPN1, PROSER3, MGAT1, APAF1, PCGF1, ENSG00000279700, SNHG5, IPO7, RANBP3, LOC105274304, CLIC4, MCM3AP, SEC24A, MRTO4, RASL11B, PSMA3,
ENSG00000272894, ENSG00000283580, LRRC23, GGPS1, CTDSPL2, SLC12A9, CLDN16, CNPPD1, CKMT2-AS1, SNX15, MAP1A, IFT172, RRP9, PPAT, DNAJC21, SNORD115-35, NAA15, NSMCE3, NDUFC1, GNAI2, RETREG3, SAP30, ENSG00000270775, POLR3A, HMGB3P22,
PPP4R3B-DT, TTYH1, PFKL, SNX10-AS1, CAMTA2, SNORD101, ENSG00000260342, TMEM250, AC142472.1, CCDC137, SYNGR4, EEF1A1, GCDH, SCIRT, CLN5, CIDEA, SLC25A36, EIF3L, LTAP1, TMEM161B-DT, ENSG00000231920, MAPK8IP2, SKIDA1, MTPAP, HSPA14,
RTKN2, ENSG00000211808, LINC01664, ENSG00000235944, SCLT1, SLC25A53, MISFA, MIR495, IGF2BP3, RTCA, MTMR12, TFPT, LINC00471, ENSG00000232098, NDFIP2, SPRYD7, TCAIM, HSP90AA1, YWHAQ, EMC4, HELQ, ENSG00000271018, PPM1K-DT, AL031674.1, CLCN3,
CREBZF, RPS3, TAF10, SAE1, EML6, RPL5, SCAND1, LOXL2, LRP6, SLC35E3, NR2F6, AL031432.3, WRAP73, UBE2W, BCL2L2-PABPN1, SAR1B, ENSG00000273341, HNRNPA3P7, AC002470.1, RTN4, EMC6, RNU4-2, UEVLD, NDST2, CCDC125,
PSMC2, CES2, ZSWIM3, OAS3, SPAG1, LZTR1, RPLP2, PNISR, MTERF1, TMEM161B, CFAP96, HECTD4, SRSF10, ENSG00000237301, MRPS27, HRCT1, FAM222B, LOC101929130, ZNF425, KRTCAP3, ENSG00000272617, SLC35A5, TNRC6C, TTLL4, MARCHF6,
PSMA5, IKBIP, CEP89, POP5, CDCA7L, WDR90, NDUFA2, ZNF232, NOSIP, BET1, EFNA4-EFNA3, CENPA, DBP, WNT10A, MRM1, FGD4, MIR3613, POLG2, SNORA14B, RNVU1-22, AC112220.2, PPA1, ZNF639, PDCD6, FBXW4,
VTRNA1-2, SLC44A2, VARS2, CCN1, YBEY, FEZ2, PRDM1, PRH1-PRR4, SNHG1, VPS8, UNG, ENSG00000188365, AC007881.3, DDX50, GEMIN2, OTULIN-DT, VPS13A, SLC27A1, TENT5C-DT, PPM1K, ENSG00000226856, AC011747.2, TOMM20, SNRPE, UBE2T,
RPS12, MDFI, PLBD1-AS1, ENSG00000213110, ENSG00000258790, PROSER1, ZSWIM7, UQCRQ, KLC2, WDR12, USP36, CDCA2, MAP2K3, AL157813.1, JRKL, OXSR1, ENSG00000268173, HNRNPA0, PSME2, COMMD1, NDUFB3, PPP1R16B, EXOC7, MRPS21P8, LEKR1,
POC5, TIA1, PGAM5, ACSS2, CCND3, SPRTN, RSRP1, AGAP3, ENSG00000263809, CYB5B, TRIM59, FLAD1, ENY2, CYB561D2, EHBP1, IK, FEM1A, MIR615, CFAP119, BRIX1, BLTP1, RNU6-92P, ACOT8, ENSG00000272916, PRORP,
ATXN2L, BTAF1, FBXL13, PLCD1, SPTY2D1, UFSP2, KIFBP, SNORD115-11, SNORD25, WASHC5, JADE1, CUEDC1, MOB4, CSNK1G1, SUCO, ZNF397, INKA2, RLF, ENSG00000258677, ENSG00000267317, WDR20, PSMA2, ENSG00000250407, P3H1, MPHOSPH8,
FBRSL1, KCTD9, CHCHD3, STOML2, PRR12, PIP4K2A, NIP7, EPHB4, RNF111, RFX2, DUS4L, EPOR, GPN2, PPIL3, SRGAP3, THRIL, SSBP1, DNAJC24, ADGRF3, WDFY2, TMEM143, SPCS2, KPNA2, SPESP1, ALKBH2,
TMCO6, CIPC, ZBED5, AC006449.6, PIMREG, IGHD2-8, SDHAF4, SEPTIN7, ANAPC16, USP11, HYCC2, NAPA, APH1A, UBAP2L, SSBP2, SEM1, LRTM3, CCDC82, ENSG00000235084, SYN2, AC138466.1, SLC39A6, ASCC1, AC074044.1, COPB2-DT,
LENG9, TMEM186, CCNT2, AC005342.1, NSMCE2, HOMER1, KANSL3, DBNL, CNBD2, SIX5, ANXA2R-AS1, SPRY1, RNU6-1236P, SNRPA, ALDH2, ARMC10, AC010735.2, ENSG00000260729, C16orf95-DT, GDF9, ZC3H10, AL020997.2, RAB40C, MARCHF3, FAM219A,
LOC105372165, LOC124902108, REXO2, ASL, NINL, AC005759.1, BTBD8, HEXA, ENSG00000228350, APTR, AF129075.2, DENND5B-AS1, AARSD1, MRPL32, PTBP3, G3BP1, TAF13, PRPF40A, AKAP13, ZBED5-AS1, RAD17, EXOC8, BDP1, PKNOX1, ITGB4,
PPIEL, DYNC2I1, FITM2, LINC02361, ANKRD33BP1, ENSG00000228293, FAM187A, TBCK, LARP1, RPA2, ADAP1, MST1, MYOM2, WDTC1, CDK4, ENSG00000250600, ELP2, RN7SL832P, Y_RNA, USPL1, OTULIN, CCDC28A, TOR1AIP1, ZNF446, CAV2,
GHR, AC004080.2, CCHCR1, PACSIN3, SP4, RANGAP1, MEST, EIF4H, SNORD26, PGBD2, LINC00941, SHLD3, SMARCA2, PPAN, ZNF616, TP53BP1, SARS2, TMEM54, SKA3, SAP30L, GORASP2, CNNM3, AC027088.1, WTAP, RNGTT,
PRPF31, TMEM169, DNAI1, FLVCR2, TSACC, DARS1-AS1, CIAO2B, TFB2M, ENSG00000279584, OXLD1, MRPL45, LINC-PINT, RNF19A, SERF2, RAB14, CRNKL1, AL161716.1, MIR6814, NARF, PRMT5, ENSG00000260101, AC009403.2, CELSR3, LETM1, WEE2-AS1,
CTPS1, MAML3, HLCS, SH2B1, HAUS3, RUSC2, CTDP1, AGO3, ENSG00000152926, FLII, UVSSA, TUFT1, GARS1, ZNF528-AS1, LPXN, AC068473.5, SLC3A2, FAM151B-DT, ZNF25-DT, PISD, MEAF6, CYFIP1, LOC124907725, TMEM116, ANXA2R,
PHF12, HENMT1, CDNF, BCL2L2, AL353708.3, C19orf47, CNIH3, ENSG00000277269, MYCN, RUSC1-AS1, B3GALT6, ARB2A, MAPKAPK5, DENND6A, XPOT, MAST1, PPP1R12A, C2, ATP6V0E2, PRMT2, RPL13P5, NFRKB, WHR1, ZBTB3, NEBL,
ENSG00000262481, SMCR8, ENSG00000275198, PABPN1, RRP15, METTL17, OPTN, CA5B, ZFP41, FAAP24, PMPCB, MRPS9, ATP6V0E2-AS1, BRD2, GTPBP8, ENSG00000245910, RNASEH2C, ENSG00000224647, PIPOX, SDR39U1, UQCRC1, MECOM, EME1, RETREG2, RNF31,
SEMA4B, SNX5, TTC19, DMC1, ENSG00000259595, PTK2B, DNAJC2, ZNF414, HSDL2, RAB3A, ROPN1L, CC2D1B, MAGI2, SNORD15A, COG8, ZNF786, S100P, ORC5, POLN, RHPN2, SDHD, RRS1, GET1, TP53, AC145285.6,
TCIRG1, PSTK, TPM1, AMACR, MRPL57, FAM151B, PELO-AS1, VPS33A, IFTAP, UBE2M, TOB1, TRIM23, ENSG00000260669, ERV3-1, ENSG00000184220, LOC646665, NOL10, EMC1, PRMT7, ENSG00000251196, CRYM, BMP6, ZBTB26, NIF3L1, CDC14A,
HSD17B2, FIGNL1, OXTR, MYG1, TBK1, ENSG00000212127, AC135178.4, TRIM37, ABHD10, AKT1S1, ENSG00000259251, ZFAND2A-DT, HNRNPH3, SNORD30, MICU2, RPS13, RAG1, AL365436.2, UBE2L6, LOC101929566, LLGL2, SHFL, POMGNT1, STAM2, RNASEH1,
MIA2-AS1, MYC, HDLBP, SEC1P, CISD3, EIF4A2, IMPDH2, NAGK, LCE3A, ENSG00000255121, AC008735.2, RBM33-DT, FBRS, NPRL2, SUPT3H, ITGB8, TOP3A, ELOF1, LIPG, AIMP1, RAB3IL1, MALSU1, ZNF346, NAA30, SEL1L2,
GPRC5C, EFTUD2, GSAP, TAF9, AC104187.1, C2orf42, NRAV, AL392046.1, NFYB, SEPTIN2, ERCC4, INKA2-AS1, ATP2B4, ENSG00000140650, BMAL2, TSLIG3C, RNVU1-4, PRR4, TMED7, NUDCD3, CACNA2D1, AC005034.2, CNOT4, CASP6, TXNDC12,
AC116025.2, SAP30L-AS1, CAV2-DT, NADK2, HAPSTR1, NUP50-DT, ITSN1, ENSG00000260000, MRPL33, INTS13, MNS1, MIR1275, AC027644.3, CCT4, CCDC146, ENSG00000261702, EXOSC3, CEP95, ENSG00000255292, MAGI2-AS3, ENSG00000181222, LINC01168, WRAP53, SLC35F6, RPSA,
TP53I3, RPAIN, GRIN2A, PRH1, UCK1, CAP1, RHOC, ETF1, COQ10B, VRK2, BTF3L4, TUFM, TCTA, SAP30-DT, AKTIP, ARL4A, CMTR2, TIGD4, AC005736.2, UPP1, ENSG00000228839, CREBRF, PARP3, TTC12-DT, NPM2,
UQCC6, MAP3K10, LOC124900637, HDIP1, SLC35D1, SEH1L, USP9X, IARS2, SERP1, SSPOP, GPATCH8, STXBP5-AS1, PKN2, TMEM121B, ADCY6, CCDC28A-AS1, CLDN6, POU2F1, NANOS3, C10orf88, NOL3, NUDCD1, CPAP, CLIC3, ZBTB17,
AL451085.1, AC092944.1, FAM228B, RANBP3-DT, AC015813.4, AC018616.1, Vault-3, C3, ENSG00000259023, AK6, CHEK1, RPL24, LOC105369728, SEC23IP, AP000892.1, ANAPC15, GADD45A, DCP1B, SUMF2, PRR14L, C1orf50, SLC7A6OS, SNORA48, ARSJ, LTO1,
NXF1, LOC124900193, SERPINB5, NR1H3, ATG3, ENSG00000224616, ENSG00000272104, DHX8, POLI, CREM, DEPDC4, MRPL27, THBS3, AC093620.1, RECQL5, RAB35, ACTMAP, SLC16A13, HEXA-AS1, KANK1, CIC, NOX5, LBHD1, AC134349.1, DXO,
DENND2D, LRRC26, TIMELESS, ENSG00000224078, HNRNPK, STAMBP, ARMC2, SAP30BP, TOB1-AS1, DTYMK, SQSTM1, TANK, PLD6, PIM1, ZNF444, DELE1, NUB1, DCUN1D4, TMCC3, CCDC183, SEPTIN7-DT, BORCS8, MED18, EPM2A-DT, CEP164,
TAAR2, ENSG00000235645, U2AF2, SELENOK, TRPT1, COG5, COQ5, DDX54, NEURL4, GPATCH2L, SNAPC5, SLC25A51, MACROD2, PPP2R3C, ENSG00000278952, IQCB1, SELENOI, C4orf33, CXXC1, ENSG00000279859, COA5, CENATAC, TRNAU1AP, AIRIM, PLD3,
GATAD2A, FAIM, EWSAT1, USP45, ENSG00000170919, UBE2Q1, STEAP2-AS1, MIMS1, MTA2, SRGAP1, TSPAN31, SCYL2, AFTPH, ASNS, TBC1D17, MIA2, ATN1, RNF123, EFNA4, HAX1, TAX1BP3, ZNF584, C10orf120, MARCHF6-DT, KNL1,
ENSG00000196096, AC073263.2, ENSG00000244573, CCT3, COA1, CENPM, CHD2, XRRA1, ENSG00000253552, EHD1, CHD1, RASA1, ARHGEF10, PIK3R2, FLT4, CRYZL1, LINC01810, SFR1, ENSG00000224043, PPAN-P2RY11, DNAJC28, PSMA4, GTF2H3, KHDC4, INKA1,
TMEM11, YAP1, NUP88, CCDC9, SLC35A4, HOXC-AS1, AL121820.2, MVK, NBPF1, BX640514.1, PIK3IP1, DYNC1I2, PRIM1, BCKDHB, FGFR1OP2, C15orf61, PPOX, LOC124901355, KANSL1, XRCC5, ERGIC1, CFAP61, CNST, FRMD5, ENSG00000244560,
RRS1-DT, PARP10, SEC31A, ENSG00000261423, CNTD1, CUL5, ARL6IP6, CDCA8, SLC33A2, RHEBL1, FZD1, ANKRD54, ENSG00000224467, PIDD1, AKT1, ENSG00000257878, TUBD1, ARFIP1, ENSG00000262001, RAPGEF3, NDUFB10, TOP6BL, NUDT5, TTC14-DT, ENSG00000280331,
SRRM2-AS1, MGME1, MAPKAPK5-AS1, ARIH1, TMOD3, FBXO30, SLC4A8, MIR933, PLK2, HSPB6, MIR6828, RNASEH1-DT, RPS6KB1, PSMB9, INTS2, RAPGEF6, MPC2, EIF2A, LMO7, PPP1R37, PLEC, PPP4R3B, GGA3, TMEM14C, NUP214,
SLC39A13, ARRDC4, MKNK1, FOXA3, AC022364.1, ATF4, PLEKHA6, ATG5, EIF2D, IDH1, ACP2, EIF4A1, TULP3, MIGA2, REX1BD, DENND6A-DT, PDCD6IP, NEK10, TXNDC15, TNR, VTRNA2-1, SIN3A, RCE1, TCEA2, AC005280.1,
FAM227B, SMTN, RGMB-AS1, TRAPPC9, RUSC1, DTNB, EGLN1, DYNLL1, GMIP, LINC02122, ASCC3, AL139412.1, FAXDC2, ESYT2, RHOA, ENSG00000224195, ENSG00000256646, RCBTB2, ANTXR2, CERS5, ESYT1, PRMT5-DT, AC005523.1, TMEM232, DEPDC1B,
PYGB, PHF3, HSD17B6, MRPS16, PCYT1A, CRKL, SRRM2, NAT10, CNOT3, CDC123, ENSG00000267858, NRBF2, SPC24, MRPS18C, ESPL1, ZNHIT2, GNRH2, RPL26, NBEAL1, ABCC8, EXD2, SUN1, HILPDA, GCHFR, HNRNPUL1,
PGD, PIGF, CCDC91, ENSG00000280277, PPP2R2D, APBB3, ZFAND2A, JAK2, MRPS12, AC137630.3, ENSG00000258017, MDP1, LETM2, CA5BP1, HEXIM2, ARID4B, MDGA1, WDR48, NDUFAF6, RNMT, ST6GALNAC2, TRIM25, ARHGAP39, PTPN6, TUBA4A,
MOB2, HGS, SNORD118, NUP50, DIABLO, BLOC1S3

Factor: ID2 (inhibitor of DNA binding 2)
